Gene set: CEBPA
Organism: Homo sapiens
Source: Harmonizome dataset MSigDB Cancer Gene Co-expression Modules
Set type: co-expressed gene
Association: gene-gene associations by co-expression of genes across collections of microarray samples
Measurement: gene expression by microarray or RNA-seq
CCAAT/enhancer binding protein (C/EBP), alpha. This intronless gene encodes a transcription factor that contains a basic leucine zipper (bZIP) domain and recognizes the CCAAT motif in the promoters of target genes. The encoded protein functions in homodimers and also heterodimers with CCAAT/enhancer-binding proteins beta and gamma. Activity of this protein can modulate the expression of genes involved in cell cycle regulation as well as in body weight homeostasis. Mutation of this gene is associated with acute myeloid leukemia. The use of alternative in-frame non-AUG (GUG) and AUG start codons results in protein isoforms with different lengths. Differential translation initiation is mediated by an out-of-frame, upstream open reading frame which is located between the GUG and the first AUG start codons. [provided by RefSeq, Dec 2013] (NCBI Entrez Gene Database, 1050)
Link: http://www.broadinstitute.org/gsea/msigdb/cards/GNF2_CEBPA

Genes (64):
ADH1C, ADI1, AGXT, AMBP, ANG, APCS, APOC1, APOC2, APOC3, APOC4, ASGR1, ASGR2, ASL, C8G, CEBPA, CES1, CIDEB, CYP1A2, CYP27A1, CYP2A6, CYP2C8, CYP2C9, CYP2D6, CYP2E1, CYP4F12,
DCXR, ECHS1, F2, FTCD, GALK1, GSTM1, HAMP, HGFAC, HP, HPD, HPN, HPX, HRG, HSD17B6, IGFALS, ITIH1, ITIH4, LCAT, MASP2, MAT1A, NNMT, ORM1, ORM2, PROC, RBP4,
RDH16, SAA4, SDS, SERPINA4, SERPIND1, SERPINF2, SERPING1, SLC22A1, SLC27A5, SLC38A3, TMEM176A, TMEM176B, TST, UPB1
